# cellular response to UV-B

Organism: Homo sapiens
Source: Harmonizome dataset GO Biological Process Annotations 2025
Set type: biological process
Association: gene-biological process associations from curated gene annotations
Measurement: association by literature curation

Any process that results in a change in state or activity of a cell (in terms of movement, secretion, enzyme production, gene expression, etc.) as a result of a UV-B radiation stimulus. UV-B radiation (UV-B light) spans the wavelengths 290 to 320 nm. (Gene Ontology, GO_0071493)

Genes (12):
- CDPF1 (cysteine rich DPF motif domain containing 1)
- CNRIP1 (cannabinoid receptor interacting protein 1)
- HYAL2 (hyaluronidase 2)
- HYAL3 (hyaluronidase 3)
- MAP3K20 (mitogen-activated protein kinase kinase kinase 20)
- MAPK11 (mitogen-activated protein kinase 11)
- MAPK14 (mitogen-activated protein kinase 14)
- MFAP4 (microfibril associated protein 4)
- MMP12 (matrix metallopeptidase 12)
- NLRP1 (NLR family pyrin domain containing 1)
- SPAM1 (sperm adhesion molecule 1)
- STK11 (serine/threonine kinase 11)

Link: http://amigo.geneontology.org/amigo/term/GO:0071493
